wing
Drosophila melanogaster, Alliance of Genome Resources curated wild-type expression

A flight organ of the adult external thorax that is derived from a dorsal mesothoracic disc.

Identifier: FBbt:00004729
Parent terms: is a appendage; is a ventral ectoderm derivative; part of adult mesothoracic segment; part of adult external thorax
Child terms with annotated genes: wing sensillum (21); chordotonal organ of wing (3); wing hair (2); wing hinge (29); wing margin (53); wing blade (61); wing vein segment (3); wing anterior compartment (3); wing posterior compartment (2)

Genes expressed here (65):
- Su(dx) (Suppressor of deltex): (pupal stage, RNA in situ) PMID:10353900
- ppk (pickpocket): (adult stage, in situ reporter) PMID:19249272
- lncRNA:Hsromega (Heat shock RNA omega): (adult stage, in situ reporter) PMID:8641048
- ftz-f1 (ftz transcription factor 1): (pharate adult stage P14, immunohistochemistry) PMID:24611773
- Brd (Bearded): (prepupal stage P4, RNA in situ) PMID:10603347
- Hr38 (Hormone receptor-like in 38): (pharate adult stage P11(ii), in situ reporter) PMID:9649534; (pharate adult stage P15(i), in situ reporter) PMID:9649534; 11 more
- Ir7a (Ionotropic receptor 7a): (adult stage, in situ reporter) PMID:30315166
- Tom (Twin of m4): (prepupal stage P4, RNA in situ) PMID:10603347
- Ir52c (Ionotropic receptor 52c): (adult stage, in situ reporter) PMID:30315166
- Ir76b (Ionotropic receptor 76b): (adult stage, in situ reporter) PMID:30315166
- sca (scabrous): (third instar larval stage, in situ reporter) PMID:10197526
- fj (four-jointed): (adult stage, in situ reporter) PMID:7555705
- CheB42b (Chemosensory protein B 42b): (adult stage, RT-PCR) PMID:18952610
- kek5 (kekkon 5): (pupal stage, immunohistochemistry) PMID:19013143
- Sb (Stubble): (pupal stage, RNA in situ) PMID:7685111
- ATP6AP2 (ATPase H+ transporting accessory protein 2): (prepupal stage P3, immunohistochemistry) PMID:23292348; (pupal stage P5(ii), immunohistochemistry) PMID:23292348; 1 more
- kkv (krotzkopf verkehrt): (adult stage, RT-PCR) PMID:32129536
- Dll (Distal-less): (adult stage, in situ reporter) PMID:9303541; (pupal stage, in situ reporter) PMID:8824191; 1 more
- per (period): (adult stage, in situ reporter) PMID:10842219
- Ir7b (Ionotropic receptor 7b): (adult stage, in situ reporter) PMID:30315166
- Lk (Leucokinin): (adult stage, in situ reporter) PMID:19941006; (adult stage, immunohistochemistry) PMID:19941006
- Ir52b (Ionotropic receptor 52b): (adult stage, in situ reporter) PMID:30315166
- fz (frizzled): (pupal stage P5(ii), immunohistochemistry) PMID:23292348; (pupal stage, immunohistochemistry) PMID:8199049; 5 more
- bs (blistered): (pupal stage, immunohistochemistry) PMID:12049762
- y (yellow): (pharate adult stage, in situ reporter) PMID:27508387
- CheB98a (Chemosensory protein A 98a): (adult stage, RT-PCR) PMID:18952610
- mys (myospheroid): (pupal stage P6, RNA in situ) PMID:23555308
- pk (prickle): (pupal stage P7, RNA in situ) PMID:10485852; (pupal stage P6, RNA in situ) PMID:10485852
- fru (fruitless): (adult stage, in situ reporter) PMID:15211467
- smid (smallminded): (adult stage, in situ reporter) PMID:8788252
- Cht10 (Chitinase 10): (adult stage, RT-PCR) PMID:32129536
- nub (nubbin): (larval stage, in situ reporter) PMID:15079076; (larval stage, in situ reporter) PMID:14561634; 3 more
- scrt (scratch): (pupal stage, northern) PMID:7557390
- Vang (Van Gogh): (pharate adult stage P11(ii), in situ reporter) PMID:12756182; (pharate adult stage P9, immunohistochemistry) PMID:12756182; 44 more
- Ir56d (Ionotropic receptor 56d): (adult stage, in situ reporter) PMID:30315166
- Ir56a (Ionotropic receptor 56a): (adult stage, in situ reporter) PMID:30315166
- CheB38c (Chemosensory protein B 38c): (adult stage, RT-PCR) PMID:18952610
- Ir52a (Ionotropic receptor 52a): (adult stage, in situ reporter) PMID:30315166
- Nrt (Neurotactin): (pupal stage, protein expression) PMID:9491984
- pain (painless): (adult stage, in situ reporter) PMID:22073144
- mwh (multiple wing hairs): (pharate adult stage P13, immunohistochemistry) PMID:18723886; (pharate adult stage P11(ii), immunohistochemistry) PMID:18723886; 11 more
- E(spl)mbeta-HLH (Enhancer of split mbeta, helix-loop-helix): (prepupal stage P4, in situ reporter) PMID:10452845
- tim (timeless): (adult stage, in situ reporter) PMID:10842219
- ppk23 (pickpocket 23): (adult stage, RT-PCR) PMID:22438833; (adult stage, in situ reporter) PMID:22457513; 1 more
- E(spl)malpha-BFM (Enhancer of split malpha, Bearded family member): (pupal stage P6, RNA in situ) PMID:10603347; (pupal stage P5(ii), RNA in situ) PMID:10603347; 3 more
- alphaTub84B (alpha-Tubulin at 84B): (adult stage, in situ reporter) PMID:8065369
- E(spl)m4-BFM (Enhancer of split m4, Bearded family member): (prepupal stage P4, RNA in situ) PMID:10603347
- Ir60c (Ionotropic receptor 60c): (adult stage, in situ reporter) PMID:30315166
- Cngl (Cyclic nucleotide-gated ion channel-like): (adult stage, RT-PCR) PMID:10886412
- Ir10a (Ionotropic receptor 10a): (adult stage, in situ reporter) PMID:30315166
- VGlut (Vesicular glutamate transporter): (adult stage, in situ reporter) PMID:37248218
- by (blistery): (P-stage, in situ reporter) PMID:15030759
- Ir94e (Ionotropic receptor 94e): (adult stage, in situ reporter) PMID:30315166
- pros (prospero): (adult stage, in situ reporter) PMID:9592110
- nocte (no circadian temperature entrainment): (adult stage, in situ reporter) PMID:19874792
- CheB42c (Chemosensory protein B 42c): (adult stage, RT-PCR) PMID:18952610
- rk (rickets): (adult stage A1, in situ reporter) PMID:22209908
- pdm2 (POU domain protein 2): (P-stage, in situ reporter) PMID:24746817
- ato (atonal): (pupal stage, transcript expression) PMID:8324823; (larval stage, transcript expression) PMID:8324823; 1 more
- Ir7c (Ionotropic receptor 7c): (adult stage, in situ reporter) PMID:30315166
- Su(var)3-3 (Suppressor of variegation 3-3): (pupal stage P7, immunohistochemistry) PMID:21146519
- stan (starry night): (pupal stage, northern) PMID:10556066; (prepupal stage P3, immunohistochemistry) PMID:23292348
- sas (stranded at second): (adult stage, RNA in situ) PMID:1339334
- mir-310 (mir-310 stem loop): (adult stage, in situ reporter) PMID:20615957
- ppk25 (pickpocket 25): (adult stage, in situ reporter) PMID:22457513

Further genes annotated to more specific terms (98):
- pdm3 (pou domain motif 3)
- neur (neuralized)
- knrl (knirps-like)
- dpr1 (defective proboscis extension response 1)
- kni (knirps)
- shg (shotgun)
- Fhos (Formin homology 2 domain containing)
- eyg (eyegone)
- tnc (tenectin)
- cv-c (crossveinless c)
- sens (senseless)
- Sulf1 (Sulfated)
- mthl10 (methuselah-like 10)
- tay (tay bridge)
- Coop (Corepressor of Pangolin)
- vn (vein)
- Poxn (Pox neuro)
- grn (grain)
- ChAT (Choline acetyltransferase)
- Gr28b (Gustatory receptor 28b)
- crol (crooked legs)
- Stat92E (Signal-transducer and activator of transcription protein at 92E)
- ara (araucan)
- tx (taxi)
- mirr (mirror)
- caup (caupolican)
- Gr68a (Gustatory receptor 68a)
- mew (multiple edematous wings)
- ltl (larval translucida)
- rl (rolled)
- Cpr47Ee (Cuticular protein 47Ee)
- ppk29 (pickpocket 29)
- vvl (ventral veins lacking)
- Mad (Mothers against dpp)
- sc (scute)
- klu (klumpfuss)
- bi (bifid)
- Vajk3 (Vajk3)
- ct (cut)
- Act88F (Actin 88F)
- js (jiangshi)
- arm (armadillo)
- St2 (Sulfotransferase 2)
- Obp56c (Odorant-binding protein 56c)
- ppk11 (pickpocket 11)
- ds (dachsous)
- LanB1 (LanB1)
- hng1 (hinge1)
- vg (vestigial)
- Obp19b (Odorant-binding protein 19b)
- nan (nanchung)
- Obp57b (Odorant-binding protein 57b)
- ppk19 (pickpocket 19)
- wg (wingless)
- dpp (decapentaplegic)
- hth (homothorax)
- CG15905 (uncharacterized protein)
- Gr22e (Gustatory receptor 22e)
- Gyc89Db (Guanylyl cyclase at 89Db)
- rho (rhomboid)
- nrm (neuromusculin)
- Oct-TyrR (Octopamine-Tyramine receptor)
- Lkr (Leucokinin receptor)
- Obp19d (Odorant-binding protein 19d)
- sd (scalloped)
- dlg1 (discs large 1)
- Mkp3 (Mitogen-activated protein kinase phosphatase 3)
- cv-2 (crossveinless 2)
- Delta (delta)
- Ser (Serrate)
- Lpt (Lost PHDs of trr)
- E(spl)m6-BFM (Enhancer of split m6, Bearded family member)
- chn (charlatan)
- Eaat2 (Excitatory amino acid transporter 2)
- for (foraging)
- ATP7 (ATP7)
- tsh (teashirt)
- hng2 (hinge2)
- sog (short gastrulation)
- Desi (Desiccate)
- ac (achaete)
- dpy (dumpy)
- hng3 (hinge3)
- aos (argos)
- Gr28a (Gustatory receptor 28a)
- bib (big brain)
- dsx (doublesex)
- Psn (Presenilin)
- en (engrailed)
- Ten-m (Tenascin major)
- E(spl)mgamma-HLH (Enhancer of split mgamma, helix-loop-helix)
- Tmc (Transmembrane channel-like)
- nmo (nemo)
- upd1 (unpaired 1)
- lncRNA:sphinx (long non-coding RNA:sphinx)
- E(spl)m2-BFM (Enhancer of split m2, Bearded family member)
- Gyc89Da (Guanylyl cyclase at 89Da)
- Obp56d (Odorant-binding protein 56d)
